Organism: Rattus norvegicus
Source: Alliance of Genome Resources disease annotations
Evidence codes: IEA electronic annotation

Associated genes (2):
- F2 (coagulation factor II, thrombin): implicated via orthology, IEA based on F2 (Hsa)
- Plau (plasminogen activator, urokinase): marker via orthology, IEA based on PLAU (Hsa)

Disease: appendicitis
An appendix disease that involves inflammation and infection of the appendix caused by the blockage of the lumen with a small, hard piece of stool, a foreign body or worms. Mucus backs up in the appendiceal lumen, causing bacteria that live inside the appendix to multiply. The infection has symptom pain, in the upper abdomen initially and later in the lower abdomen, has symptom nausea, has symptom vomiting and has symptom fever.
Identifier: DOID:8337
Synonyms: acute appendicitis; acute appendicitis with generalized peritonitis; acute appendicitis with peritoneal abscess; Perforated Appendicitis; ruptured appendicitis
Parent terms: is a gastroenteritis; is a appendix disease; is a Intraabdominal Infections
